Organism: Candida albicans SC5314
Source: Gene Ontology annotations
Aspect: biological process
Evidence codes: IEA electronic annotation

Genes annotated directly (2):
- CAALFM_C306750WA (translocon subunit): acts upstream of or within, IEA
- TOM20 (Tom20p): acts upstream of or within, IEA

Further genes annotated to more specific terms (60):
- VPS24 (ESCRT-III subunit protein)
- VPS15 (ubiquitin-binding serine/threonine protein kinase)
- CAALFM_C206620WA (Golgi transport complex subunit)
- CAALFM_C109280WA (uncharacterized protein)
- CAALFM_C703830CA (uncharacterized protein)
- CAALFM_C307170CA (GTPase-activating protein)
- ATG9 (autophagy protein)
- CAALFM_C101940CA (signal recognition particle subunit)
- CAALFM_C700790WA (uncharacterized protein)
- CAALFM_C404440WA (Sec63 complex subunit)
- SSH1 (Ssh1p)
- CAALFM_C305360CA (uncharacterized protein)
- MON2 (Mon2p)
- APE2 (metallo-aminopeptidase)
- SEC65 (RNA-binding signal recognition particle subunit)
- VPS2 (ESCRT-III subunit protein)
- VPS28 (ESCRT-I subunit protein)
- SGT2 (Sgt2p)
- VPS23 (ubiquitin-binding ESCRT-I subunit protein)
- RSP5 (NEDD4 family E3 ubiquitin-protein ligase)
- VPS21 (Rab family GTPase)
- CAALFM_C701480WA (palmitoyltransferase)
- PEX6 (AAA family ATPase peroxin 6)
- CAALFM_C306990WA (palmitoyltransferase)
- SEC34 (Golgi transport complex subunit)
- LKH1 (bifunctional aminopeptidase/epoxide hydrolase)
- APL5 (Apl5p)
- SPC3 (signal peptidase complex subunit)
- CAALFM_CR07660CA (Signal recognition particle receptor subunit beta)
- CAALFM_C306970WA (signal recognition particle subunit)
- YPT52 (Rab family GTPase)
- PEX7 (Pex7p)
- VPS41 (Vps41p)
- EGD2 (Egd2p)
- VPS4 (AAA family ATPase)
- VPS36 (ESCRT-II subunit protein)
- KAR2 (Hsp70 family ATPase)
- CAALFM_C103920CA (palmitoyltransferase)
- PEX5 (Pex5p)
- SRP101 (Signal recognition particle receptor subunit alpha)
- SEC62 (Sec63 complex subunit)
- UBC13
- SRP54 (RNA-binding signal recognition particle subunit)
- VPS27 (ESCRT-0 subunit protein)
- YPT53 (Rab family GTPase)
- CAALFM_CR01490CA (Arf family guanine nucleotide exchange factor)
- SNF7 (ESCRT-III subunit protein)
- BRO1 (Bro1p)
- SPC2 (signal peptidase complex subunit)
- PEX13 (peroxin)
- CAALFM_CR03960CA (uncharacterized protein)
- SEC61 (translocon subunit)
- CAALFM_C501170WA (uncharacterized protein)
- CAALFM_CR00870CA (palmitoyltransferase)
- CAALFM_C501440CA (palmitoyltransferase)
- SEC63
- VPS1 (dynamin-like GTPase)
- CAALFM_C403930CA (RNA-binding signal recognition particle subunit)
- PEP1 (type I sorting receptor)
- CAALFM_C602470WA (signal recognition particle subunit)

GO term: protein targeting
The process of targeting specific proteins to particular regions of the cell, typically membrane-bounded subcellular organelles. Usually requires an organelle specific protein sequence motif.
Identifier: GO:0006605
Parent terms: is a establishment of protein localization
Child terms with annotated genes: protein targeting to membrane (26); protein targeting to vacuole (27); protein targeting to peroxisome (5); protein targeting to ER (21)
